GO term: meiotic spindle pole body
Species: Candida albicans SC5314
Database: Gene Ontology annotations
Description: The microtubule organizing center that forms as part of the meiotic cell cycle; functionally homologous to the animal cell centrosome.
Identifier: GO:0035974
Parent terms: is a spindle pole body
Aspect: cellular component
Evidence codes: IEA electronic annotation

Genes annotated directly: located in, IEA (10):
CAALFM_C201440CA CAALFM_C600260WA CAALFM_CR04020CA CDC5 CMD1 NUF2 SEC2 SEC4 SPC97 VPS22
